Organism: Homo sapiens
Source: miEAA, Published Diseases mature

microRNAs (150):
hsa-miR-335-5p, hsa-miR-505-5p, hsa-miR-1238-3p, hsa-miR-19b-2-5p, hsa-miR-190b-5p, hsa-miR-501-5p, hsa-miR-185-5p, hsa-miR-1270, hsa-miR-548m, hsa-miR-126-3p, hsa-miR-28-3p, hsa-miR-609, hsa-miR-494-3p, hsa-miR-590-3p, hsa-miR-889-3p, hsa-miR-205-5p, hsa-miR-23b-5p, hsa-miR-148b-5p, hsa-miR-101-3p, hsa-miR-328-3p, hsa-miR-1281, hsa-miR-1248, hsa-miR-181a-3p, hsa-miR-211-5p, hsa-miR-424-3p,
hsa-miR-585-3p, hsa-miR-323a-3p, hsa-miR-335-3p, hsa-miR-302d-5p, hsa-miR-34b-3p, hsa-let-7i-5p, hsa-miR-376c-3p, hsa-miR-412-3p, hsa-miR-548c-3p, hsa-miR-660-5p, hsa-miR-581, hsa-miR-93-5p, hsa-miR-520d-3p, hsa-miR-556-3p, hsa-miR-652-3p, hsa-miR-1290, hsa-miR-100-5p, hsa-miR-548g-3p, hsa-miR-223-5p, hsa-miR-190a-5p, hsa-let-7f-1-3p, hsa-miR-485-3p, hsa-miR-888-5p, hsa-miR-320a-3p, hsa-miR-578,
hsa-miR-24-2-5p, hsa-miR-27b-3p, hsa-miR-450b-3p, hsa-miR-340-5p, hsa-miR-99a-5p, hsa-miR-454-3p, hsa-miR-488-3p, hsa-miR-411-5p, hsa-miR-361-5p, hsa-miR-520a-3p, hsa-miR-138-1-3p, hsa-miR-576-3p, hsa-miR-144-5p, hsa-miR-654-3p, hsa-miR-618, hsa-miR-28-5p, hsa-miR-664a-3p, hsa-miR-628-3p, hsa-miR-378a-3p, hsa-miR-613, hsa-miR-1827, hsa-miR-1261, hsa-miR-18b-5p, hsa-miR-199b-5p, hsa-miR-181b-5p,
hsa-miR-362-3p, hsa-miR-181a-2-3p, hsa-miR-374a-3p, hsa-miR-222-3p, hsa-miR-146a-5p, hsa-miR-144-3p, hsa-miR-30a-5p, hsa-miR-135b-5p, hsa-miR-26a-2-3p, hsa-miR-200c-3p, hsa-miR-302d-3p, hsa-miR-26a-1-3p, hsa-miR-219a-1-3p, hsa-miR-1323, hsa-miR-614, hsa-let-7c-5p, hsa-miR-548i, hsa-miR-598-3p, hsa-miR-342-5p, hsa-miR-221-3p, hsa-miR-324-3p, hsa-miR-548e-3p, hsa-let-7b-5p, hsa-miR-644a, hsa-miR-26b-3p,
hsa-miR-9-5p, hsa-miR-548b-5p, hsa-miR-655-3p, hsa-miR-508-3p, hsa-miR-942-5p, hsa-miR-548k, hsa-miR-7-1-3p, hsa-miR-651-5p, hsa-miR-342-3p, hsa-let-7f-2-3p, hsa-miR-337-3p, hsa-miR-181a-5p, hsa-miR-576-5p, hsa-miR-584-5p, hsa-miR-181c-5p, hsa-miR-210-3p, hsa-miR-548h-5p, hsa-miR-520g-3p, hsa-miR-495-3p, hsa-miR-551a, hsa-let-7d-5p, hsa-miR-329-3p, hsa-miR-1224-3p, hsa-miR-155-5p, hsa-miR-512-3p,
hsa-miR-362-5p, hsa-miR-125a-5p, hsa-miR-369-3p, hsa-miR-34c-3p, hsa-miR-455-5p, hsa-miR-204-5p, hsa-miR-409-3p, hsa-miR-26a-5p, hsa-miR-148a-5p, hsa-miR-605-5p, hsa-let-7a-3p, hsa-miR-454-5p, hsa-miR-892b, hsa-miR-29c-5p, hsa-miR-599, hsa-miR-219a-2-3p, hsa-miR-548d-5p, hsa-miR-488-5p, hsa-miR-1279, hsa-miR-548d-3p, hsa-miR-151a-5p, hsa-miR-203a-3p, hsa-miR-1282, hsa-miR-146b-5p, hsa-miR-106b-5p

microRNA set: ovarian cancer downregulated
